Organism: Homo sapiens
Source: SynGO

Annotated genes (2):
- JAK2 (Janus kinase 2): PMID 22284190 (intacttissue, confocal, antagonist)
- WNT3A (Wnt family member 3A): PMID 16501258 (intacttissue, confocal, antagonist)

Synaptic term: regulation of postsynapse to nucleus signaling pathway
GO term: GO:1905539
